Gene set: RPE1SS6
Species: Homo sapiens
Database: Harmonizome dataset DepMap CRISPR Gene Dependency
Description: Immortalized Epithelial Cells, Retinal cell line (Cancer Dependency Map)
Link: https://depmap.org/portal/cell_line/ACH-002464
Set type: cell line
Association: gene-cell line associations by sensitivity of cell line to gene knockdown
Measurement: relative cell proliferation

Genes (310):
MCF2 AXL BTBD3 RBM12B CCNI ID3 NCOA5 SLTM RPS27L FRMD4A ZNF827 LEO1 TSLIG2 UBALD1 WDR89 SMAD4 MRTFA IFNA1 ZNF318 SIN3B CPSF7 IFIT5 UVRAG HTN3 CDC50A
SIRT6 PKNOX1 LPAR1 SLAIN2 ITGA5 RRBP1 SMAD1 PIK3CB RHOG PPP2R5C DEK USP38 ZNF638 DDX31 MACIR NKX2-3 GALNTL5 PATE1 CDH2 PTPN1 DYRK1A ZNF611 STATH ZDHHC19 PRKN
GABRA3 ZFAND3 IL2 BCAR1 SERPINA11 CASP4 TAF4 FTMT CRK CCL20 GNL1 C20orf202 FAM174B SUSD4 IZUMO3 KCNK10 SIRPB1 RESP18 GNGT1 BRK1 RD3L IFNB1 COLEC11 RAF1 LIN37
KLK14 FAM184B ALPP NPY2R OR6M1 VCPIP1 PNMA2 MYO1C FARP1 ACRV1 PUM3 OR2T10 HAVCR1 RAP1GDS1 TMEM64 CST9 RIOX2 TSC22D3 ARG1 MDFIC TMEM14C EML3 GRK7 TNRC6B ACTN1
LRIG1 GNB2 ZKSCAN2 RBM33 DIPK1C FLYWCH2 SHOC2 IQCF1 DIDO1 BMPR1A ATXN2L OR5P2 USP54 ANGPTL7 NKAPD1 ZNF416 TAF3 RGR MELTF UGT1A3 BNC2 IWS1 CYTH3 PPP1CC TXNDC2
RNF213 CCL7 PINX1 PLXNB2 ZSCAN30 MORF4L1 TMEM74B SLC35F1 TULP4 TRIM50 USP29 TRAF7 COL22A1 ZER1 NFYA CEP120 RANBP3 SYT14 MAP9 TTC14 OTUD5 VWA8 CAPN13 IPO5 NSUN5
RSU1 PAGE4 HRC QTMAN MDM4 STX7 OGA SRRM2 TRIO PXK MUC22 ANKRD1 KLK4 FAM110D ELMO2 TAS2R60 TECTB CCDC93 KCNMB3 GRIA1 DNAJC19 OR13D1 NAALADL2 BANF2 PPEF1
PRAMEF12 RNF25 ATXN7L3 CLVS2 CPNE9 PARVG LASP1 PWWP3A DMRT2 MRTFB MT1HL1 CERS2 KMT2A NAV2 BEND2 ASIC5 ATRX PIRT OR5B2 SIGLEC5 CNTNAP2 RIN2 SLC35A2 VIP RIPPLY1
CNOT2 MBNL1 SRSF9 DACH2 ELOA FABP6 MAGEB17 STK11 ARPC2 UGT2B17 PER1 LMNA SAP130 KTN1 SNED1 MSR1 SGO2 SLC22A17 TTF1 NLK RTKN OR2M4 SNRK SCRIB TUBB4A
USP26 PAGE1 AFAP1L2 NACA2 FBXL3 FBXO30 PYCR3 TIPARP TEAD1 PIR GPRC5C NABP1 THBS2 PSME3 PPP2R5E OR4C6 SECISBP2 CEP170 SPP2 TLE6 RRAGC TGM3 TAS2R16 GNB1 TRHR
BECN1 FGFR1OP2 SERF2 PAFAH2 OR2L5 FAM204A ADH5 STEAP4 NUFIP2 SERPINA9 SULT1A2 ARTN SAFB TOP2B OR10G2 ADO RAPGEF1 FAM47A SGCZ PRB2 SLMAP GABRA1 FGF9 CDS2 OR4A5
TNNT3 CYP4F12 CXCL5 SAMD8 SHC2 CABS1 SYCE1 EDA2R RTN4RL1 IFNA21 MLF1 SAMD9 SLC25A33 HECTD1 GAL3ST4 LUZP4 ELOVL1 BNIP3L KRTAP12-2 HYLS1 PCYOX1 KIAA1755 PABIR3 USP19 KCNMB1
GPR149 GIMAP2 HOXB1 KDM5A ACE2 AHNAK CUZD1 HHAT FLCN PPP1R17
